GO term: mitotic DNA damage checkpoint signaling
Species: Candidozyma auris
Database: Gene Ontology annotations
Description: A signal transduction process involved in mitotic DNA damage checkpoint.
Identifier: GO:0044773
Synonyms: intracellular signaling cascade involved in mitotic DNA damage checkpoint; mitotic DNA damage checkpoint; signal transduction involved in mitotic DNA damage checkpoint
Parent terms: is a DNA damage checkpoint signaling; is a mitotic DNA integrity checkpoint signaling
Child terms with annotated genes: mitotic G2 DNA damage checkpoint signaling (3); mitotic G1 DNA damage checkpoint signaling (2); mitotic intra-S DNA damage checkpoint signaling (8)
Aspect: biological process
Evidence codes: IEA electronic annotation

Genes annotated directly (3):
- B9J08_001075: acts upstream of or within, IEA
- B9J08_005144: acts upstream of or within, IEA
- MEC1 (protein kinase MEC1): acts upstream of or within, IEA

Further genes annotated to more specific terms (10):
- B9J08_004166
- B9J08_003589
- B9J08_002322
- MEC3 (Mec3p)
- B9J08_005013
- B9J08_002497
- B9J08_004262
- B9J08_005411
- B9J08_004596
- B9J08_005412
